Organism: Mus musculus
Source: Gene Ontology annotations
Aspect: biological process
Evidence codes: IBA biological aspect of ancestor; IEA electronic annotation; IGI genetic interaction; ISO sequence orthology; ISS sequence or structural similarity

Genes annotated directly (4):
- Dnm2 (dynamin 2): involved in, ISS; ISO
- Eef1a1 (eukaryotic translation elongation factor 1 alpha 1): involved in, ISS
- Rflna (refilin A): acts upstream of or within, IGI with Rflnb (occurs in chondrocyte) PMID:24436304 | involved in, IEA; IBA
- Rflnb (refilin B): acts upstream of or within, IGI with Rflna (occurs in chondrocyte) PMID:24436304 | involved in, IEA; IBA

Further genes annotated to more specific terms (75):
- Ilk (integrin linked kinase)
- Swap70 (SWA-70 protein)
- Spire2 (spire type actin nucleation factor 2)
- Hsp90b1 (heat shock protein 90, beta (Grp94), member 1)
- Zyx (zyxin)
- Add2 (adducin 2)
- Myh10 (myosin, heavy polypeptide 10, non-muscle)
- Rhod (ras homolog family member D)
- Pls1 (plastin 1 (I-isoform))
- Lcp1 (lymphocyte cytosolic protein 1)
- Luzp1 (leucine zipper protein 1)
- Gas7 (growth arrest specific 7)
- Diaph3 (diaphanous related formin 3)
- Zeb2 (zinc finger E-box binding homeobox 2)
- Baiap2 (brain-specific angiogenesis inhibitor 1-associated protein 2)
- Espn (espin)
- Rock2 (Rho-associated coiled-coil containing protein kinase 2)
- Add1 (adducin 1)
- Bloc1s6 (biogenesis of lysosomal organelles complex-1, subunit 6, pallidin)
- Sorbs1 (sorbin and SH3 domain containing 1)
- Lima1 (LIM domain and actin binding 1)
- Actn1 (actinin, alpha 1)
- Marcks (myristoylated alanine rich protein kinase C substrate)
- Kctd13 (potassium channel tetramerisation domain containing 13)
- Fscn1 (fascin actin-bundling protein 1)
- Rhoa (ras homolog family member A)
- Espnl (espin-like)
- Fhdc1 (FH2 domain containing 1)
- Lcn10 (lipocalin 10)
- Pawr (pro-apoptotic WT1 regulator)
- Eps8 (EGFR pathway substrate 8)
- Ush1c (USH1 protein network component harmonin)
- Lims1 (LIM and senescent cell antigen-like domains 1)
- Arpin (actin-related protein 2/3 complex inhibitor)
- Pdlim1 (PDZ and LIM domain 1 (elfin))
- Shroom1 (shroom family member 1)
- Src (src proto-oncogene, non-receptor tyrosine kinase)
- Spag6l (sperm associated antigen 6-like)
- Pls3 (plastin 3 (T-isoform))
- Itgb5 (integrin beta 5)
- Cul3 (cullin 3)
- Spire1 (spire type actin nucleation factor 1)
- Eln (elastin)
- Triobp (TRIO and F-actin binding protein)
- Phactr1 (phosphatase and actin regulator 1)
- Ptk2b (PTK2 protein tyrosine kinase 2 beta)
- Fscn3 (fascin actin-bundling protein 3)
- Aif1l (allograft inflammatory factor 1-like)
- Arrb1 (arrestin, beta 1)
- Shtn1 (shootin 1)
- Fmn2 (formin 2)
- Myh9 (myosin, heavy polypeptide 9, non-muscle)
- Fmn1 (formin 1)
- Actn4 (actinin alpha 4)
- Ezr (ezrin)
- Pcdh15 (protocadherin 15)
- Tnfaip1 (tumor necrosis factor, alpha-induced protein 1 (endothelial))
- Parva (parvin, alpha)
- Myo1b (myosin IB)
- Myl9 (myosin, light polypeptide 9, regulatory)
- Baiap2l2 (BAI1-associated protein 2-like 2)
- Fam171a1 (family with sequence similarity 171, member A1)
- Limd2 (LIM domain containing 2)
- Abl2 (ABL proto-oncogene 2, non-receptor tyrosine kinase)
- Cald1 (caldesmon 1)
- Dpysl3 (dihydropyrimidinase-like 3)
- Baiap2l1 (BAI1-associated protein 2-like 1)
- Coro1b (coronin, actin binding protein 1B)
- Fam107a (family with sequence similarity 107, member A)
- Aif1 (allograft inflammatory factor 1)
- Srf (serum response factor)
- Dmtn (dematin actin binding protein)
- Fscn2 (fascin actin-bundling protein 2)
- Cnp (2',3'-cyclic nucleotide 3' phosphodiesterase)
- Pdxp (pyridoxal (pyridoxine, vitamin B6) phosphatase)

GO term: actin filament bundle organization
A process that results in the assembly, arrangement of constituent parts, or disassembly of an actin filament bundle.
Identifier: GO:0061572
Parent terms: is a actin filament organization
Child terms with annotated genes: actin filament bundle assembly (75); actin filament bundle distribution (3); formin-nucleated actin cable organization (4)
